Gene list: GOBP_ENERGY_RESERVE_METABOLIC_PROCESS
Species: Homo sapiens
Database: MSigDB 2026.2.Hs, GO biological process
Description: energy reserve metabolic process
Exact source: GO:0006112

Members (78):
- ACADM (acyl-CoA dehydrogenase medium chain)
- ADCY10 (adenylate cyclase 10)
- ADGRF5 (adhesion G protein-coupled receptor F5)
- ADRB3 (adrenoceptor beta 3)
- AGL (amylo-alpha-1,6-glucosidase and 4-alpha-glucanotransferase)
- AKR1E2 (aldo-keto reductase family 1 member E2)
- AKT1 (AKT serine/threonine kinase 1)
- AKT2 (AKT serine/threonine kinase 2)
- ATG12 (autophagy related 12)
- ATG2A (autophagy related 2A)
- ATG2B (autophagy related 2B)
- ATG3 (autophagy related 3)
- DYRK2 (dual specificity tyrosine phosphorylation regulated kinase 2)
- ENPP1 (ectonucleotide pyrophosphatase/phosphodiesterase 1)
- EPM2A (EPM2A glucan phosphatase, laforin)
- EPM2AIP1 (EPM2A interacting protein 1)
- G6PC1 (glucose-6-phosphatase catalytic subunit 1)
- GAA (alpha glucosidase)
- GABARAPL1 (GABA type A receptor associated protein like 1)
- GBE1 (1,4-alpha-glucan branching enzyme 1)
- GCK (glucokinase)
- GFPT1 (glutamine--fructose-6-phosphate transaminase 1)
- GFPT2 (glutamine--fructose-6-phosphate transaminase 2)
- GRB10 (growth factor receptor bound protein 10)
- GSK3A (glycogen synthase kinase 3 alpha)
- GSK3B (glycogen synthase kinase 3 beta)
- GYG1 (glycogenin 1)
- GYG2 (glycogenin 2)
- GYS1 (glycogen synthase 1)
- GYS2 (glycogen synthase 2)
- IGF1 (insulin like growth factor 1)
- IGF2 (insulin like growth factor 2)
- INPP5K (inositol polyphosphate-5-phosphatase K)
- INS (insulin)
- INSR (insulin receptor)
- IRS1 (insulin receptor substrate 1)
- IRS2 (insulin receptor substrate 2)
- KHK (ketohexokinase)
- LEP (leptin)
- LEPR (leptin receptor)
- MIR1271 (microRNA 1271)
- MIR15B (microRNA 15b)
- MIR195 (microRNA 195)
- MRAP2 (melanocortin 2 receptor accessory protein 2)
- NHLRC1 (NHL repeat containing E3 ubiquitin protein ligase 1)
- NR1D1 (nuclear receptor subfamily 1 group D member 1)
- PASK (PAS domain containing serine/threonine kinase)
- PER2 (period circadian regulator 2)
- PGM1 (phosphoglucomutase 1)
- PGM2 (phosphoglucomutase 2)
- PHKA1 (phosphorylase kinase regulatory subunit alpha 1)
- PHKA2 (phosphorylase kinase regulatory subunit alpha 2)
- PHKB (phosphorylase kinase regulatory subunit beta)
- PHKG1 (phosphorylase kinase catalytic subunit gamma 1)
- PHKG2 (phosphorylase kinase catalytic subunit gamma 2)
- PID1 (phosphotyrosine interaction domain containing 1)
- PPP1CA (protein phosphatase 1 catalytic subunit alpha)
- PPP1R3A (protein phosphatase 1 regulatory subunit 3A)
- PPP1R3B (protein phosphatase 1 regulatory subunit 3B)
- PPP1R3C (protein phosphatase 1 regulatory subunit 3C)
- PPP1R3D (protein phosphatase 1 regulatory subunit 3D)
- PPP1R3E (protein phosphatase 1 regulatory subunit 3E)
- PPP1R3F (protein phosphatase 1 regulatory subunit 3F)
- PPP1R3G (protein phosphatase 1 regulatory subunit 3G)
- PRKAG2 (protein kinase AMP-activated non-catalytic subunit gamma 2)
- PTH (parathyroid hormone)
- PYGB (glycogen phosphorylase B)
- PYGL (glycogen phosphorylase L)
- PYGM (glycogen phosphorylase, muscle associated)
- RB1CC1 (RB1 inducible coiled-coil 1)
- SELENOS (selenoprotein S)
- SORBS1 (sorbin and SH3 domain containing 1)
- STBD1 (starch binding domain 1)
- UGP2 (UDP-glucose pyrophosphorylase 2)
- WDR45 (WD repeat domain 45)
- WDR45B (WD repeat domain 45B)
- WIPI1 (WD repeat domain, phosphoinositide interacting 1)
- WIPI2 (WD repeat domain, phosphoinositide interacting 2)
